microRNA set: ATP5B
Species: Homo sapiens
Database: miEAA, NPInter mature

microRNAs (54):
hsa-miR-1208 hsa-miR-101-3p hsa-miR-200c-3p hsa-miR-93-3p hsa-miR-544b hsa-miR-3184-5p hsa-miR-383-5p hsa-miR-4306 hsa-miR-127-3p hsa-miR-1226-3p hsa-miR-26b-3p hsa-miR-671-3p hsa-miR-149-3p hsa-miR-186-3p hsa-miR-143-3p hsa-miR-324-3p hsa-miR-331-3p hsa-miR-652-3p hsa-miR-875-3p hsa-miR-423-3p hsa-miR-615-3p hsa-miR-362-5p hsa-miR-490-3p hsa-miR-429 hsa-miR-500b-5p
hsa-miR-1306-3p hsa-miR-4770 hsa-miR-151b hsa-miR-1914-3p hsa-miR-205-5p hsa-miR-125b-5p hsa-miR-192-3p hsa-miR-339-5p hsa-miR-493-3p hsa-miR-185-3p hsa-miR-302a-3p hsa-miR-4255 hsa-miR-2115-3p hsa-miR-141-3p hsa-miR-124-3p hsa-miR-214-5p hsa-miR-613 hsa-miR-744-3p hsa-miR-200b-5p hsa-miR-200b-3p hsa-miR-215-5p hsa-miR-3133 hsa-miR-629-3p hsa-miR-372-3p hsa-miR-452-3p
hsa-miR-320b hsa-miR-760 hsa-miR-4261 hsa-miR-6088
